Relations of Homo sapiens CIBAR1 in curated interaction databases, through Pathway Commons

CIBAR1 interacts with APPBP2 (IntAct/BioGRID) [PMID 19060904]; BRD3 (BioGRID) [PMID 31753913]; CBY1 (IntAct/BioGRID) [PMID 25416956, 32296183, 33961781]; CBY2 (IntAct/BioGRID) [PMID 32296183]; CCDC85A (BioGRID) [PMID 33961781]; CD6 (BioGRID) [PMID 33961781]; CEP63 (IntAct) [PMID 35709258]; COPB2 (BioGRID) [PMID 35271311]; FBLN7 (BioGRID) [PMID 33961781]; HDGFL2 (BioGRID) [PMID 33961781]; KRAS (BioGRID) [PMID 34079125]; LURAP1 (BioGRID) [PMID 33961781]; MAGEA9 (BioGRID) [PMID 33961781]; MAGEA9B (BioGRID) [PMID 33961781]; MBIP (IntAct/BioGRID) [PMID 28514442, 33961781]; MCC (BioGRID) [PMID 33961781]; MRPS26 (BioGRID) [PMID 33961781]; MRPS34 (IntAct/BioGRID) [PMID 28514442]; NPAS1 (BioGRID) [PMID 33961781]; PAGE1 (BioGRID) [PMID 33961781]; PER2 (BioGRID) [PMID 33961781]; PTPRU (BioGRID) [PMID 28675297]; RAC3 (BioGRID) [PMID 31871319]; RHOQ (BioGRID) [PMID 31871319]; SHANK3 (IntAct/BioGRID) [PMID 21653829].
CIBAR1 interacts with TNIP2 (BioGRID) [PMID 27609421]; ZCCHC10 (BioGRID) [PMID 33961781].